Organism: Gallus gallus
Source: miEAA, miRBase Seed family mature

microRNAs (1):
gga-miR-1705

microRNA set: AUCUGGA
